hsa-miR-299-3p
Homo sapiens, Harmonizome dataset TargetScan Predicted Conserved microRNA Targets

Link: http://www.targetscan.org/cgi-bin/targetscan/vert_70/targetscan.cgi?mirg=hsa-miR-299-3p
Set type: microRNA
Association: target gene-microRNA associations predicted using conserved miRNA seed sequences
Measurement: association by computational motif search

Genes (88):
PAXBP1, ZNF207, SP4, TCF4, KNDC1, CHST2, ADD1, ABCE1, PRSS22, MOGS, VEGFA, CUX1, DNAJA2, ARAP3, POGK, RAB6A, ACAN, MARCHF7, ENY2, PTP4A1, HDAC7, GAREM1, UBE2H, CAMTA2, ITGAV,
UST, HPSE, ZNFX1, DCLK1, RNF43, ANK1, ATG14, TMEM35A, KAT7, SEMA5A, QTRT2, KREMEN1, ABTB3, PAIP2B, TRIM9, MYSM1, CCNT2, GNAZ, TRDMT1, LUC7L3, XKR7, CNOT2, ZNF664, MAP3K12, SMIM43,
TFB1M, PLEKHH2, MAP3K8, GMEB1, GPHN, ADGRA2, TFDP2, BEAN1, ROGDI, CEP170B, GIT1, KDM5A, MAP3K20, IGLON5, CNNM4, CSRNP3, EPHA7, PDLIM2, CDH24, ZIC1, IGSF9B, FBXL19, TIMP3, NGFR, MSI1,
C20orf203, MARCHF3, PARVA, EBF3, NSD1, ZNF346, TSHZ2, RLIM, FBXO33, SPRY3, UBFD1, CACNG2, FOXP4
